Relations of Homo sapiens PDCD6 in MSigDB transcription factor motif sets, through Pathway Commons

PDCD6 has its expression controlled by ELK1.